# bradykinin catabolic process

Organism: Gallus gallus
Source: Gene Ontology annotations
Aspect: biological process
Evidence codes: IEA electronic annotation; ISS sequence or structural similarity

The chemical reactions and pathways resulting in the breakdown of the peptide bradykinin.

Genes annotated directly (1):
- ACE (angiotensin I converting enzyme): involved in, ISS

Genes annotated directly: involved in, IEA (4):
- CTSH (cathepsin H)
- XPNPEP1 (X-prolyl aminopeptidase (aminopeptidase P) 1, soluble)
- IDE (insulin degrading enzyme)
- ECE1 (endothelin converting enzyme 1)

Identifier: GO:0010815
Parent terms: is a catabolic process
